CCDC80
Homo sapiens, miEAA, miRTarBase mature

microRNAs (133):
hsa-miR-1252-5p hsa-miR-1277-5p hsa-miR-145-5p hsa-miR-1468-3p hsa-miR-148a-5p hsa-miR-149-3p hsa-miR-15a-5p hsa-miR-15b-5p hsa-miR-16-5p hsa-miR-1827 hsa-miR-186-5p hsa-miR-190a-3p hsa-miR-1910-3p hsa-miR-195-5p hsa-miR-199a-3p hsa-miR-199b-3p hsa-miR-19a-3p hsa-miR-19b-3p hsa-miR-218-5p hsa-miR-2467-3p hsa-miR-3122 hsa-miR-3125 hsa-miR-3129-5p hsa-miR-3130-5p hsa-miR-3171
hsa-miR-320e hsa-miR-3612 hsa-miR-3668 hsa-miR-3675-3p hsa-miR-369-3p hsa-miR-3691-3p hsa-miR-374a-5p hsa-miR-374b-5p hsa-miR-377-5p hsa-miR-3913-5p hsa-miR-3916 hsa-miR-3934-3p hsa-miR-3973 hsa-miR-409-3p hsa-miR-410-3p hsa-miR-424-5p hsa-miR-4257 hsa-miR-4269 hsa-miR-4328 hsa-miR-4422 hsa-miR-4434 hsa-miR-4446-5p hsa-miR-4482-5p hsa-miR-450a-1-3p hsa-miR-4516
hsa-miR-4531 hsa-miR-455-3p hsa-miR-4635 hsa-miR-4684-5p hsa-miR-4728-5p hsa-miR-4793-3p hsa-miR-497-5p hsa-miR-500b-3p hsa-miR-5010-3p hsa-miR-5011-5p hsa-miR-508-5p hsa-miR-518a-5p hsa-miR-526b-5p hsa-miR-527 hsa-miR-539-5p hsa-miR-545-3p hsa-miR-548a-5p hsa-miR-548ab hsa-miR-548ad-5p hsa-miR-548ae-5p hsa-miR-548aj-5p hsa-miR-548ak hsa-miR-548am-5p hsa-miR-548ap-5p hsa-miR-548aq-5p
hsa-miR-548ar-5p hsa-miR-548as-5p hsa-miR-548au-5p hsa-miR-548aw hsa-miR-548ay-5p hsa-miR-548b-5p hsa-miR-548bb-5p hsa-miR-548c-3p hsa-miR-548c-5p hsa-miR-548d-5p hsa-miR-548f-5p hsa-miR-548g-5p hsa-miR-548h-5p hsa-miR-548i hsa-miR-548j-5p hsa-miR-548o-5p hsa-miR-548w hsa-miR-548x-5p hsa-miR-548y hsa-miR-5584-3p hsa-miR-5589-5p hsa-miR-559 hsa-miR-5680 hsa-miR-5692b hsa-miR-5692c
hsa-miR-5703 hsa-miR-6083 hsa-miR-6086 hsa-miR-6089 hsa-miR-6124 hsa-miR-6126 hsa-miR-6499-3p hsa-miR-650 hsa-miR-651-3p hsa-miR-6511a-5p hsa-miR-6512-3p hsa-miR-6513-5p hsa-miR-6516-5p hsa-miR-656-3p hsa-miR-6715b-5p hsa-miR-6720-5p hsa-miR-6771-3p hsa-miR-6776-5p hsa-miR-6785-5p hsa-miR-6799-5p hsa-miR-6807-5p hsa-miR-6814-5p hsa-miR-6835-3p hsa-miR-6838-5p hsa-miR-6849-3p
hsa-miR-6859-5p hsa-miR-6864-5p hsa-miR-6883-5p hsa-miR-766-3p hsa-miR-767-3p hsa-miR-7703 hsa-miR-8066 hsa-miR-936
